Organism: Homo sapiens
Source: Harmonizome dataset HMDB Metabolites of Enzymes
Set type: metabolite
Association: protein-metabolite associations by manual literature curation
Measurement: association by literature curation

Genes (34):
- APOA1 (apolipoprotein A1)
- APOA4 (apolipoprotein A4)
- APOA5 (apolipoprotein A5)
- APOB (apolipoprotein B)
- APOC3 (apolipoprotein C3)
- APOE (apolipoprotein E)
- CD36 (CD36 molecule (CD36 blood group))
- CEL (carboxyl ester lipase)
- CES1 (carboxylesterase 1)
- CETP (cholesteryl ester transfer protein)
- CPT1A (carnitine palmitoyltransferase 1A)
- CPT1B (carnitine palmitoyltransferase 1B)
- CPT2 (carnitine palmitoyltransferase 2)
- DGAT1 (diacylglycerol O-acyltransferase 1)
- DGAT2 (diacylglycerol O-acyltransferase 2)
- LIPA (lipase A, lysosomal acid type)
- LIPC (lipase C, hepatic type)
- LIPE (lipase E, hormone sensitive type)
- LIPF (lipase F, gastric type)
- LIPG (lipase G, endothelial type)
- LPL (lipoprotein lipase)
- MGLL (monoglyceride lipase)
- MOGAT1 (monoacylglycerol O-acyltransferase 1)
- MOGAT2 (monoacylglycerol O-acyltransferase 2)
- MOGAT3 (monoacylglycerol O-acyltransferase 3)
- MTTP (microsomal triglyceride transfer protein)
- P4HB (prolyl 4-hydroxylase subunit beta)
- PLB1 (phospholipase B1)
- PNLIP (pancreatic lipase)
- PNLIPRP1 (pancreatic lipase related protein 1)
- PNLIPRP2 (pancreatic lipase related protein 2 (gene/pseudogene))
- PNPLA3 (patatin like domain 3, 1-acylglycerol-3-phosphate O-acyltransferase)
- PNPLA4 (patatin like domain 4, phospholipase and triacylglycerol lipase)
- SLC27A1 (solute carrier family 27 member 1)

Gene list: TG(22:0/20:5(5Z,8Z,11Z,14Z,17Z)/20:4(8Z,11Z,14Z,17Z))
Link: http://www.hmdb.ca/metabolites/HMDB46926
